# mitochondrial genome maintenance: decreased

Organism: Saccharomyces cerevisiae S288C
Source: Saccharomyces Genome Database phenotype annotations

The maintenance of a stable and complete mitochondrial genome.

Genes whose perturbation gives this phenotype (85):
- AEP3 (Aep3p): null, systematic mutation set, mutants that were cured of mtDNA and the reintroduced by cytoduction are devoid of mtDNA nucleoids,  PMID:32904421
- ATP22 (Atp22p): null, systematic mutation set, mutants that were cured of mtDNA and the reintroduced by cytoduction are devoid of mtDNA nucleoids,  PMID:32904421
- ATP4 (F1F0 ATP synthase subunit 4): unspecified, classical genetics PMID:4358614
- CLD1 (carboxylic ester hydrolase): null, classical genetics, microaerobic conditions, reduction in the number of mitochondrial nucleoids due to clustering in the null mutant cultured und PMID:39038656
- COX5A (cytochrome c oxidase subunit Va): null, systematic mutation set, mutants that were cured of mtDNA and the reintroduced by cytoduction are devoid of mtDNA nucleoids,  PMID:32904421
- CRD1 (cardiolipin synthase): null, classical genetics, elevated temperature (37°C) PMID:25843549
- DIA4 (putative serine--tRNA ligase DIA4): null, systematic mutation set, mutants that were cured of mtDNA and the reintroduced by cytoduction are devoid of mtDNA nucleoids,  PMID:32904421
- DIC1 (Dic1p): null, classical genetics, glycerol, Wild-type increased mtDNA copy number after culturing cells for 4 days in glycerol compared with 2 d PMID:29211846
- DNM1 (dynamin-related GTPase DNM1): null, classical genetics, mtDNA copy number is reduced relative to wt in both log phase and stationary phase cells where copy  PMID:33925688
- FZO1 (mitofusin): reduction of function, classical genetics, 1-5 mitochondrial nucleoids are detectable in 13% of cells in contrast to wt cells that contain 25-5 PMID:9786948; reduction of function, classical genetics, 1-5 mitochondrial nucleoids are detectable in 12% of cells in contrast to wt cells that contain 25-5 PMID:9786948; null, systematic mutation set, mutants that were cured of mtDNA and the reintroduced by cytoduction are devoid of mtDNA nucleoids,  PMID:32904421; 1 more
- GCN5 (histone acetyltransferase GCN5): null, classical genetics, ratio of mtDNA to nuclear DNA strongly decreased (50 times) in mutant cells compared to WT PMID:30777878; null, classical genetics, drastic loss of mtDNA in old vs a newly constructed null mutant PMID:35626719; null, classical genetics, mtDNA instability with reduced mtDNA copy number; partially rescued by deletion of RRI1 (CSN5) or by PMID:40725162
- GEP5 (Gep5p): null, classical genetics, extreme mitochondrial genome instability, with 100% of meiotic progeny being petite or petite minus  PMID:30759361
- GSP1 (Ran GTPase GSP1): conditional, classical genetics, permissive temperature (27°C), loss of mitochondrial DNA and mitochondria PMID:31372715
- HMI1 (ATP-dependent 3'-5' DNA helicase): null, classical genetics PMID:16358299
- HPR1 (Hpr1p): null, systematic mutation set, mutants that were cured of mtDNA and the reintroduced by cytoduction are devoid of mtDNA nucleoids,  PMID:32904421
- IDH1 (isocitrate dehydrogenase (NAD(+)) IDH1): reduction of function, classical genetics PMID:11714283
- IDH2 (isocitrate dehydrogenase (NAD(+)) IDH2): reduction of function, classical genetics PMID:11714283
- ILV5 (ketol-acid reductoisomerase): null, classical genetics PMID:12381727; reduction of function, classical genetics PMID:12381727
- IMG1 (mitochondrial 54S ribosomal protein bL19m IMG1): null, systematic mutation set, mutants that were cured of mtDNA and the reintroduced by cytoduction are devoid of mtDNA nucleoids,  PMID:32904421
- IRC3 (double-stranded DNA-dependent ATPase): null, classical genetics, mitochondrial genome accumulates double-stranded breaks and is unstable PMID:25389272
- LCL1 (Lcl1p): null, systematic mutation set, mutants that were cured of mtDNA and the reintroduced by cytoduction are devoid of mtDNA nucleoids,  PMID:32904421
- MDJ1 (Mdj1p): conditional, classical genetics, elevated temperature (37°C) PMID:10567545; null, systematic mutation set, mutants that were cured of mtDNA and the reintroduced by cytoduction are devoid of mtDNA nucleoids,  PMID:32904421
- MDM10 (Mdm10p): reduction of function, classical genetics, increase in the rate of escape and migration of DNA from mitochondria to the nucleus, using a trypto PMID:12454062
- MGM1 (dynamin-related GTPase MGM1): overexpression, classical genetics, overproduction of the long form relative to the short form has a dominant negative effect PMID:19505460; null, systematic mutation set, mutants that were cured of mtDNA and the reintroduced by cytoduction are devoid of mtDNA nucleoids,  PMID:32904421
- MGM101 (Mgm101p): null, systematic mutation set, mutants that were cured of mtDNA and the reintroduced by cytoduction are devoid of mtDNA nucleoids,  PMID:32904421
- MHR1 (mitochondrial 54S ribosomal protein mL67 MHR1): conditional, classical genetics, nascent mtDNA absent from buds PMID:12198175
- MIP1 (DNA-directed DNA polymerase gamma MIP1): reduction of function, classical genetics PMID:16491467; reduction of function, classical genetics, similar phenotype observed for mip1-I334H (human R386H), mip1-R467W (human R574W), and mip1-P513R (h PMID:20883824; conditional, classical genetics, elevated temperature (37°C) PMID:25462018; 1 more
- MKT1 (Mkt1p): unspecified, classical genetics, elevated frequency of small, nonrespiring (petite) colonies on glucose-containing medium, arising fr PMID:19581448
- MMM1 (ERMES complex subunit MMM1): reduction of function, classical genetics, 12-fold increase in the rate of escape and migration of DNA from mitochondria to the nucleus, using  PMID:8514129; conditional, homozygous diploid, elevated temperature (37°C), rapid loss of mtDNA at elevated temperature; 50% of cells are devoid of mtDNA at 24 hours, and cells PMID:11266455; reduction of function, classical genetics, increase in the rate of escape and migration of DNA from mitochondria to the nucleus, using a trypto PMID:12454062; 1 more
- MRM2 (21S rRNA (uridine2791-2'-O) methyltransferase): null, classical genetics PMID:11867542
- MRP17 (mitochondrial 37S ribosomal protein bS6m MRP17): null, systematic mutation set, mutants that were cured of mtDNA and the reintroduced by cytoduction are devoid of mtDNA nucleoids,  PMID:32904421
- MRP20 (mitochondrial 54S ribosomal protein uL23m MRP20): null, systematic mutation set, mutants that were cured of mtDNA and the reintroduced by cytoduction are devoid of mtDNA nucleoids,  PMID:32904421
- MRP21 (mitochondrial 37S ribosomal protein bS21m MRP21): null, systematic mutation set, mutants that were cured of mtDNA and the reintroduced by cytoduction are devoid of mtDNA nucleoids,  PMID:32904421
- MRP4 (mitochondrial 37S ribosomal protein uS2m MRP4): null, systematic mutation set, mutants that were cured of mtDNA and the reintroduced by cytoduction are devoid of mtDNA nucleoids,  PMID:32904421
- MRP51 (mitochondrial 37S ribosomal protein bS1m MRP51): null, systematic mutation set, mutants that were cured of mtDNA and the reintroduced by cytoduction are devoid of mtDNA nucleoids,  PMID:32904421
- MRP7 (mitochondrial 54S ribosomal protein bL27m MRP7): null, systematic mutation set, mutants that were cured of mtDNA and the reintroduced by cytoduction are devoid of mtDNA nucleoids,  PMID:32904421
- MRPL10 (mitochondrial 54S ribosomal protein uL15m MRPL10): null, systematic mutation set, mutants that were cured of mtDNA and the reintroduced by cytoduction are devoid of mtDNA nucleoids,  PMID:32904421
- MRPL11 (mitochondrial 54S ribosomal protein uL10m MRPL11): null, systematic mutation set, mutants that were cured of mtDNA and the reintroduced by cytoduction are devoid of mtDNA nucleoids,  PMID:32904421
- MRPL16 (mitochondrial 54S ribosomal protein uL16m MRPL16): null, systematic mutation set, mutants that were cured of mtDNA and the reintroduced by cytoduction are devoid of mtDNA nucleoids,  PMID:32904421
- MRPL17 (mitochondrial 54S ribosomal protein mL46 MRPL17): null, systematic mutation set, mutants that were cured of mtDNA and the reintroduced by cytoduction are devoid of mtDNA nucleoids,  PMID:32904421
- MRPL20 (mitochondrial 54S ribosomal protein mL58 MRPL20): null, systematic mutation set, mutants that were cured of mtDNA and the reintroduced by cytoduction are devoid of mtDNA nucleoids,  PMID:32904421
- MRPL23 (mitochondrial 54S ribosomal protein uL13m MRPL23): null, systematic mutation set, mutants that were cured of mtDNA and the reintroduced by cytoduction are devoid of mtDNA nucleoids,  PMID:32904421
- MRPL27 (mitochondrial 54S ribosomal protein mL41 MRPL27): null, systematic mutation set, mutants that were cured of mtDNA and the reintroduced by cytoduction are devoid of mtDNA nucleoids,  PMID:32904421
- MRPL35 (mitochondrial 54S ribosomal protein mL38 MRPL35): null, systematic mutation set, mutants that were cured of mtDNA and the reintroduced by cytoduction are devoid of mtDNA nucleoids,  PMID:32904421
- MRPL37 (mitochondrial 54S ribosomal protein mL54 MRPL37): null, systematic mutation set, mutants that were cured of mtDNA and the reintroduced by cytoduction are devoid of mtDNA nucleoids,  PMID:32904421
- MRPL49 (mitochondrial 54S ribosomal protein bL21m MRPL49): null, systematic mutation set, mutants that were cured of mtDNA and the reintroduced by cytoduction are devoid of mtDNA nucleoids,  PMID:32904421
- MRPL51 (mitochondrial 54S ribosomal protein mL43 MRPL51): null, classical genetics, gradual loss of mtDNA with replicative growth, with complete loss at 140 generations PMID:31374566; null, systematic mutation set, mutants that were cured of mtDNA and the reintroduced by cytoduction are devoid of mtDNA nucleoids,  PMID:32904421
- MRPS12 (mitochondrial 37S ribosomal protein uS12m MRPS12): null, systematic mutation set, mutants that were cured of mtDNA and the reintroduced by cytoduction are devoid of mtDNA nucleoids,  PMID:32904421
- MRPS16 (mitochondrial 37S ribosomal protein bS16m MRPS16): null, systematic mutation set, mutants that were cured of mtDNA and the reintroduced by cytoduction are devoid of mtDNA nucleoids,  PMID:32904421
- MRPS35 (mitochondrial 37S ribosomal protein mS45 MRPS35): null, systematic mutation set, mutants that were cured of mtDNA and the reintroduced by cytoduction are devoid of mtDNA nucleoids,  PMID:32904421
- MSH1 (mismatch repair ATPase MSH1): null, classical genetics, reduction in DNA content heterogeneity by fluorescence-assisted cell sorting is associated with loss PMID:38533353
- MSK1 (lysine--tRNA ligase MSK1): null, systematic mutation set, mutants that were cured of mtDNA and the reintroduced by cytoduction are devoid of mtDNA nucleoids,  PMID:32904421
- MST1 (threonine--tRNA ligase MST1): null, systematic mutation set, mutants that were cured of mtDNA and the reintroduced by cytoduction are devoid of mtDNA nucleoids,  PMID:32904421
- MSW1 (tryptophan--tRNA ligase MSW1): null, systematic mutation set, mutants that were cured of mtDNA and the reintroduced by cytoduction are devoid of mtDNA nucleoids,  PMID:32904421
- MSY1 (tyrosine--tRNA ligase MSY1): null, systematic mutation set, mutants that were cured of mtDNA and the reintroduced by cytoduction are devoid of mtDNA nucleoids,  PMID:32904421
- MTF1 (RNA polymerase specificity factor): null, systematic mutation set, mutants that were cured of mtDNA and the reintroduced by cytoduction are devoid of mtDNA nucleoids,  PMID:32904421
- MTG1 (putative GTPase MTG1): null, classical genetics PMID:12808030
- OCT1 (metalloendopeptidase): null, systematic mutation set, mutants that were cured of mtDNA and the reintroduced by cytoduction are devoid of mtDNA nucleoids,  PMID:32904421
- PCP1 (rhomboid protease PCP1): null, systematic mutation set, mutants that were cured of mtDNA and the reintroduced by cytoduction are devoid of mtDNA nucleoids,  PMID:32904421
- PET112 (glutamyl-tRNA(Gln) amidotransferase subunit PET112): null, classical genetics PMID:8082172
- PET123 (mitochondrial 37S ribosomal protein mS26 PET123): null, systematic mutation set, mutants that were cured of mtDNA and the reintroduced by cytoduction are devoid of mtDNA nucleoids,  PMID:32904421
- PET130 (Pet130p): null, classical genetics, extreme mitochondrial genome instability, with 100% of meiotic progeny being petite or petite minus  PMID:30759361; null, systematic mutation set, mutants that were cured of mtDNA and the reintroduced by cytoduction are devoid of mtDNA nucleoids,  PMID:32904421
- PPA2 (inorganic diphosphatase PPA2): null, classical genetics, rapid loss of mitochondrial DNA resulting in rho0 cells PMID:27523598; null, systematic mutation set, mutants that were cured of mtDNA and the reintroduced by cytoduction are devoid of mtDNA nucleoids,  PMID:32904421
- RIM1 (Rim1p): null, systematic mutation set, mutants that were cured of mtDNA and the reintroduced by cytoduction are devoid of mtDNA nucleoids,  PMID:32904421
- RML2 (mitochondrial 54S ribosomal protein uL2m RML2): null, systematic mutation set, mutants that were cured of mtDNA and the reintroduced by cytoduction are devoid of mtDNA nucleoids,  PMID:32904421
- RPO41 (DNA-directed RNA polymerase): null, systematic mutation set, mutants that were cured of mtDNA and the reintroduced by cytoduction are devoid of mtDNA nucleoids,  PMID:32904421
- RPP2A (ribosomal protein P2 RPP2A): null, systematic mutation set, mutants that were cured of mtDNA and the reintroduced by cytoduction are devoid of mtDNA nucleoids,  PMID:32904421
- RRG1 (Rrg1p): null, classical genetics, extreme mitochondrial genome instability, with 100% of meiotic progeny being petite or petite minus  PMID:30759361
- RRG8 (Rrg8p): conditional, classical genetics, elevated temperature (37°C), mitochondrial genome instability; 76% are petite or petite minus at 37 deg C and 54% at 30 deg C PMID:30759361; null, classical genetics, extreme mitochondrial genome instability, with 100% of meiotic progeny being petite or petite minus  PMID:30759361; null, systematic mutation set, mutants that were cured of mtDNA and the reintroduced by cytoduction are devoid of mtDNA nucleoids,  PMID:32904421
- RSM18 (mitochondrial 37S ribosomal protein bS18m RSM18): null, systematic mutation set, mutants that were cured of mtDNA and the reintroduced by cytoduction are devoid of mtDNA nucleoids,  PMID:32904421
- RSM19 (mitochondrial 37S ribosomal protein uS19m RSM19): null, systematic mutation set, mutants that were cured of mtDNA and the reintroduced by cytoduction are devoid of mtDNA nucleoids,  PMID:32904421
- RSM23 (mitochondrial 37S ribosomal protein mS29 RSM23): null, systematic mutation set, mutants that were cured of mtDNA and the reintroduced by cytoduction are devoid of mtDNA nucleoids,  PMID:32904421
- RSM24 (mitochondrial 37S ribosomal protein mS35 RSM24): null, systematic mutation set, mutants that were cured of mtDNA and the reintroduced by cytoduction are devoid of mtDNA nucleoids,  PMID:32904421
- RSM27 (mitochondrial 37S ribosomal protein mS33 RSM27): null, systematic mutation set, mutants that were cured of mtDNA and the reintroduced by cytoduction are devoid of mtDNA nucleoids,  PMID:32904421
- SEN1 (DNA/RNA helicase SEN1): unspecified, classical genetics, severe loss of mitochondrial DNA, similar to rho0 (petite) cells PMID:27718307
- SOV1 (Sov1p): null, systematic mutation set, mutants that were cured of mtDNA and the reintroduced by cytoduction are devoid of mtDNA nucleoids,  PMID:32904421
- SWS2 (mitochondrial 37S ribosomal protein uS13m SWS2): null, systematic mutation set, mutants that were cured of mtDNA and the reintroduced by cytoduction are devoid of mtDNA nucleoids,  PMID:32904421
- TAZ1 (lysophosphatidylcholine acyltransferase): null, classical genetics, microaerobic conditions, reduction in the number of mitochondrial nucleoids due to clustering in the null mutant cultured und PMID:39038656
- UAF30 (Uaf30p): null, systematic mutation set, mutants that were cured of mtDNA and the reintroduced by cytoduction are devoid of mtDNA nucleoids,  PMID:32904421
- UBP8 (ubiquitin-specific protease UBP8): null, classical genetics, drastic loss of mtDNA in old vs a newly constructed null mutant PMID:35626719
- UGO1 (mitofusin complex protein UGO1): null, systematic mutation set, mutants that were cured of mtDNA and the reintroduced by cytoduction are devoid of mtDNA nucleoids,  PMID:32904421
- VPS13 (membrane morphogenesis protein VPS13): null, classical genetics, 10-fold increase in the rate of escape and migration of DNA from mitochondria to the nucleus, using  PMID:8514129; null, classical genetics, increased rate of mitochondrial escape, an increase in the frequency of transfer of mitochondrial DN PMID:27280386
- VPS33 (tethering complex ATP-binding subunit VPS33): null, systematic mutation set, mutants that were cured of mtDNA and the reintroduced by cytoduction are devoid of mtDNA nucleoids,  PMID:32904421
- YME1 (i-AAA protease YME1): null, classical genetics, 25-fold increase in the rate of escape and migration of DNA from mitochondria to the nucleus, using  PMID:8514129; null, classical genetics, increased rate of mtDNA escape to the nucleus PMID:8355690
- YME2 (Yme2p): null, classical genetics, 8-fold increase in the rate of escape and migration of DNA from mitochondria to the nucleus, using a PMID:8514129; null, classical genetics, increase in the rate of escape and migration of DNA from mitochondria to the nucleus, using a trypto PMID:8649384
